5 iModulon
Methylotuvimicrobium buryatense 5GB1, iModulonDB, dataset modulome

Category: Uncharacterized
Method: independent component analysis of an RNA expression compendium
Expression variance explained: 4.02%

Member genes:
- tatB (EQU24_RS00075): twin-arginine translocase subunit TatB [Intracellular trafficking, secretion, and vesicular transport]
- EQU24_RS00180: ISAzo13 family transposase [Replication, recombination and repair]
- EQU24_RS00190: hypothetical protein
- EQU24_RS01120: hypothetical protein
- EQU24_RS01165: hypothetical protein [Energy production and conversion]
- umuD (EQU24_RS01175): translesion error-prone DNA polymerase V autoproteolytic subunit [Transcription]
- EQU24_RS01540: hypothetical protein
- EQU24_RS01825: hypothetical protein
- EQU24_RS02345: hypothetical protein
- EQU24_RS03455: hypothetical protein
- EQU24_RS05350: DUF29 domain-containing protein [Signal transduction mechanisms]
- EQU24_RS05390: hypothetical protein
- EQU24_RS05435: hypothetical protein [Cell cycle control, cell division, chromosome partitioning]
- EQU24_RS05760: hypothetical protein
- EQU24_RS06145: hypothetical protein
- EQU24_RS07125: hypothetical protein
- EQU24_RS07500: MazF family transcriptional regulator [Signal transduction mechanisms]
- EQU24_RS08205: hypothetical protein [Transcription]
- urtE (EQU24_RS08470): urea ABC transporter ATP-binding subunit UrtE [Amino acid transport and metabolism]
- EQU24_RS08490: hypothetical protein
- EQU24_RS09095: hypothetical protein
- EQU24_RS09155: hypothetical protein
- EQU24_RS09570: hypothetical protein
- EQU24_RS10500: hypothetical protein [Amino acid transport and metabolism]
- EQU24_RS10605: anti-sigma regulatory factor [Signal transduction mechanisms]
- EQU24_RS10640: response regulator [Transcription]
- EQU24_RS10685: hypothetical protein
- EQU24_RS10940: GPW/gp25 family protein [Function unknown]
- EQU24_RS11890: hypothetical protein
- EQU24_RS11985: hypothetical protein [Secondary metabolites biosynthesis, transport, and catabolism]
- EQU24_RS12085: hypothetical protein
- cas2 (EQU24_RS12125): CRISPR-associated endonuclease Cas2 [Replication, recombination and repair]
- EQU24_RS12130: hypothetical protein [Function unknown]
- EQU24_RS13015: hypothetical protein
- EQU24_RS13500: hypothetical protein [Signal transduction mechanisms]
- EQU24_RS13975
- EQU24_RS14485: hypothetical protein
- EQU24_RS14500: hypothetical protein
- EQU24_RS14560: CsbD family protein
- EQU24_RS14655: hypothetical protein
- EQU24_RS14755: hemerythrin domain-containing protein [Function unknown]
- EQU24_RS14765: hypothetical protein [Function unknown]
- EQU24_RS15680: ISAs1 family transposase [Replication, recombination and repair]
- EQU24_RS16060: hypothetical protein
- EQU24_RS16380: hypothetical protein
- EQU24_RS16550: DUF932 domain-containing protein [Function unknown]
- EQU24_RS16555: hypothetical protein
- nifT (EQU24_RS17080): putative nitrogen fixation protein NifT [Secondary metabolites biosynthesis, transport, and catabolism]
- EQU24_RS17090: hypothetical protein
- EQU24_RS17220: nitrogenase-associated protein [Inorganic ion transport and metabolism]
- EQU24_RS17225: ferredoxin [Energy production and conversion]
- EQU24_RS17235: RnfH family protein [Function unknown]
- rsxC (EQU24_RS17255): electron transport complex subunit RsxC [Energy production and conversion]
- EQU24_RS17325: hypothetical protein [Function unknown]
- EQU24_RS17335: hypothetical protein [Function unknown]
- EQU24_RS17360: ISKra4 family transposase [Replication, recombination and repair]
- EQU24_RS18480: IS66 family transposase [Replication, recombination and repair]
- EQU24_RS19100: hypothetical protein
- EQU24_RS19665: hypothetical protein
- EQU24_RS19915: hypothetical protein
- EQU24_RS21260: hypothetical protein
- EQU24_RS21835: IS4 family transposase [Replication, recombination and repair]
